Organism: Mus musculus (genes given as human orthologs)
Source: Harmonizome dataset Allen Brain Atlas Adult Mouse Brain Tissue Gene Expression Profiles
Set type: tissue
Association: gene-tissue associations by differential expression of gene across tissues
Measurement: gene expression by in situ hybridization

High expression (289):
YWHAB, SLC9A2, CHRD, GPR161, ENTREP2, FIBCD1, RBM22, TSPAN13, SSTR4, SERTM1, ZDHHC2, PDE11A, ARL15, DYRK2, DIO3, ZNF182, SH3RF1, ELFN2, ZER1, SERINC1, ZDHHC7, SPINK8, TMEM167B, GALNT9, DOCK4,
PKP2, IQGAP2, ZRANB3, FOXG1, KSR1, PLXNA1, RAB8B, PRRC1, SLC8A1, NMT1, ARHGAP12, SLC1A1, TRPC4, GRIN2A, BRD9, KLK8, PTPRG, RGS14, ARPC5, STKLD1, LCLAT1, DDHD2, GABRA2, RCHY1, CD40,
ARF1, GRP, ANKS1B, MATN2, GBP3, MICAL2, RIPOR1, ZEB2, LYPLA2, SEMA3E, EFNA3, SKIC8, NCBP1, SLC35F5, CTTN, FAAH, TRPM8, CSTF2T, PPP1R15B, PLPBP, BAG5, CD8A, GDF5, ALOX12B, CNIH2,
CACNG8, ARHGEF28, LPL, EGLN3, CCN3, USP46, FBRSL1, PRPF39, MAN1A1, KIF20A, GNPTAB, SLC39A1, FBN2, TBC1D1, OCIAD2, PCDH19, SEPTIN9, DYNLL1, ARHGAP39, MTMR1, DTX4, ULK4, CTSG, GRIA1, GNG10,
IPO11, STIM2, HIPK4, ESYT2, ERN2, SLC9A4, GMPPB, HUNK, FBLN2, ROCK1, TMEM150C, CELF5, GOLM2, ZHX3, ADCY9, FAM131A, POLE4, CAMTA2, RMND5B, ATP13A3, HEBP1, NDST3, MYLIP, BRAF, UNC5A,
RPL22, DIMT1, NTRK3, PPM1E, SLIT3, SIPA1L3, NSMCE3, ZNF277, THPO, PFN1, PDE1A, NFKBIZ, ATP6V1G2, YEATS2, NPR3, EXOC6B, NGF, TNR, XTBD1, CDC25B, MAPK7, TUB, LOC728637, ABHD17C, MMD,
MYADM, ABI1, FLAD1, TNRC6C, KCNJ6, LACC1, FOXN4, GALNTL6, GPKOW, ZDHHC23, SCHIP1, USF1, BCL11A, NAT14, B3GAT1, WARS2, FOXN2, TFDP2, HES1, ELK1, SLC36A2, NUMBL, HNRNPLL, AASDH, XPOT,
NPPC, MAK16, ROS1, GPT2, CAMKK1, CRIM1, CTRB2, COL20A1, ROGDI, PTPRU, CDCA2, RNF2, MPV17, FBXW5, CLOCK, LIMCH1, FKBP8, ABCE1, SH3BP5, ADAM15, LUZP2, NR3C2, SRSF7, IP6K1, OTUB2,
KIAA1191, PSMD7, SLC26A4, TRAIP, NEUROD6, ZNF846, AMZ2, GINS3, SRPK1, HSH2D, PARP1, BCL9, NDEL1, AK4, DSCAML1, PIBF1, LYAR, DRD5, KCTD13, TFDP1, CNKSR2, PTEN, NR4A3, MRPL11, GPD2,
PCDH20, RRAS, OSBPL6, FKBP1A, TVP23B, PTGES3L, OR13C8, IQCC, PODN, GRIA2, THRA, MATR3, TXNDC15, NXT1, QRICH1, CBL, CNIH3, SLC4A7, UCMA, AGBL4, FAM171B, TRIM45, MSRB2, PTPDC1, IGFBP4,
PLPP6, CBY3, VAMP4, CCNG2, JAZF1, PRNP, DNAH9, CLCN2, DHX33, TAOK1, SND1, CD47, KPNA3, WSCD2, SYT17, MRPL53, TBC1D19, SENP3, ZNF281, MCHR1, ZNF286A, AKAP13, YIPF3, CERS3, COQ8A,
KLHL3, U2AF2, TOMM34, GABRA5, TCF4, BCDIN3D, XKR7, RSF1, DHDH, TMEM200A, KRAS, SH3GL2, CDH11, FEM1A

Low expression (261):
FXYD4, TINAGL1, ZDHHC19, SLC8B1, OGFOD3, PBK, CCR2, SYNGR4, PLD1, MYOM2, CD48, ISL1, CAMK2D, PLA2G4A, RASA4, CCR6, CCNO, TLR2, PAPPA, LILRB4, SLC8A3, PRPS1L1, SPP1, NRG2, GPR153,
LCA5L, C8G, P2RY1, PUDP, PLIN1, FERMT3, TMC7, CYTIP, MAB21L3, TAS2R46, RIPOR3, PDGFRB, LEF1, ACER3, OR4E2, TREX2, MAGEB1, PEAR1, BMX, TINAG, KRT26, LYZ, GPR6, FAM151B, GBE1,
RIMOC1, NHERF2, CFH, GPR141, EBF3, PDP2, NOVA1, LRRC8A, TTF2, RHBG, IGSF3, TMEM145, PLCXD2, ARHGEF15, RGS7, VWA5B2, IMMP2L, MAVS, TAS2R41, MBD5, PARD6G, ITGA3, ATOH1, SLC26A3, C16orf78,
KRT7, IQCF1, FBXO3, MOB3B, PTGDR2, LRP2BP, MAPK12, SH3TC1, SLC12A3, EFEMP1, TRIM47, EFHD1, TAPBP, ITIH5, RNF152, ENTPD2, UGT1A4, MICAL3, ETNPPL, ANXA5, TNS2, HFM1, MTHFD2, CUX2, PACSIN2,
OR4K2, CACNG4, TAS1R3, S1PR2, C6orf118, TIGD4, ZNF454, TTC39A, IGFBP7, RRAD, FAM219B, ANKRD22, SLC25A31, TIMM22, ZNF276, ANO6, SOX17, LY6G6D, CASKIN2, CYP39A1, CSDC2, IRAK3, SERPIND1, TMEM207, ABCA13,
ITM2A, CRISPLD2, DNAJC19, CAVIN4, ITGA2, SLC9B2, FAM209B, SCGB3A1, HIP1R, VMO1, KYAT1, PLIN4, NPHP3, RPE65, FBXW10, TSPAN17, DYNLT5, SESN3, KRCC1, RASSF2, C1orf50, PRDM6, EVA1A, ZSCAN10, ACSM4,
GK2, AHNAK, CITED1, ACOT4, OR10V1, TIMP1, PACC1, ZNF598, AMBN, SLC22A2, EPAS1, A3GALT2, TAP1, PRUNE2, CIDEB, OR10C1, OR10Q1, DDHD1, SAT1, MMP23B, FCGRT, SLC10A2, ADGRE5, TBC1D4, CRABP1,
ZBTB14, TMEM41B, RTL8C, DPY19L4, MORN2, CLEC10A, GLB1L, TLN1, GPR68, CACNA2D2, BPIFA1, GRIA4, IRGM, FAM180A, RASSF8, GLRA1, FAM162B, TUT4, LYZL4, FHIT, TNFRSF8, RTL8B, CD74, GNGT1, HYAL4,
GSTCD, PRIM1, TMTC4, TMEM209, MTHFD2L, ALS2CL, ACLY, ADAMTS10, HDAC8, FBXO36, ADAM11, LGMN, BOK, LAMA3, DLST, FAM163A, CAVIN1, TEX36, ADCY10, NRL, HUS1, ELMO1, ILDR1, GMNN, IL2RG,
ZSCAN29, PHACTR4, AKAP12, ELMO3, ZNF384, LPIN1, GULP1, BLVRA, MYO10, ARHGAP36, HAND1, SERPINB7, EMC8, MGST2, CDH5, LCP2, BRDT, ZFHX3, GJD3, ARMCX6, TLR7, ABCC12, SNAPC4, APLN, PCSK6,
CTNNA3, ARHGEF1, ZC3H11D, SH2D3C, NELL1, WDHD1, COL4A6, CLDN7, GABRG1, CDHR2, SCAPER

Gene set: Field CA1, stratum pyramidale
